Organism: Homo sapiens
Source: miEAA, NPInter mature

microRNAs (3):
hsa-miR-3065-3p, hsa-miR-3190-5p, hsa-miR-363-3p

microRNA set: PLA2G2A
